# protein insertion into mitochondrial membrane

Organism: Rattus norvegicus
Source: Gene Ontology annotations
Aspect: biological process
Evidence codes: IEA electronic annotation; IMP mutant phenotype; ISO sequence orthology; ISS sequence or structural similarity

The process that results in the incorporation of a protein into a mitochondrial membrane.

Genes annotated directly (6):
- Bax (BCL2 associated X, apoptosis regulator): acts upstream of or within, ISO
- Cox18 (cytochrome c oxidase assembly factor COX18): involved in, ISO
- Maip1 (matrix AAA peptidase interacting protein 1): involved in, ISS; IEA; ISO
- Moap1 (modulator of apoptosis 1): involved in, ISO
- Tomm22 (translocase of outer mitochondrial membrane 22): involved in, IMP PMID:18687331
- Tomm40 (translocase of outer mitochondrial membrane 40): involved in, IMP PMID:18687331

Further genes annotated to more specific terms (8):
Mtx1 Oxa1l Tomm70 Tmem126a Mtch2 Mtch1 Samm50 Bid

Identifier: GO:0051204
Synonyms: integral mitochondrial membrane protein localization; integral mitochondrial membrane protein positioning; localization of protein in mitochondrial membrane; positioning of protein in mitochondrial membrane; protein insertion into mitochondrion membrane; protein-mitochondrial membrane insertion
Parent terms: is a mitochondrial membrane organization; is a protein insertion into membrane; is a establishment of localization in cell; is a establishment of protein localization to organelle; part of protein localization to mitochondrion
Child terms with annotated genes: protein insertion into mitochondrial inner membrane from matrix (4); protein insertion into mitochondrial outer membrane (6)
